Organism: Mus musculus
Source: Gene Ontology annotations
Aspect: biological process
Evidence codes: IMP mutant phenotype

Genes annotated directly (1):
- Trex1 (three prime repair exonuclease 1): acts upstream of or within, IMP PMID:24218451

GO term: immune response in brain or nervous system
An immune response taking place in the brain or nervous system.
Identifier: GO:0002383
Parent terms: is a organ or tissue specific immune response
